Organism: Candidozyma auris
Source: Gene Ontology annotations
Aspect: biological process
Evidence codes: IEA electronic annotation

Genes annotated directly: acts upstream of or within, IEA (13):
CJI97_002521, CJI97_003705, CJI97_003446, B9J08_003371, CJI97_005012, B9J08_002350, CJI97_005321, CJI97_000275, CJI97_000809, CJI97_004438, B9J08_003728, CJI97_004371, CJI97_003857

Further genes annotated to more specific terms (2):
B9J08_001875, B9J08_003632

GO term: glycolytic process
The chemical reactions and pathways resulting in the breakdown of a carbohydrate into pyruvate, with the concomitant production of a small amount of ATP and the reduction of NAD(P) to NAD(P)H. Glycolysis begins with the metabolism of a carbohydrate to generate products that can enter the pathway and ends with the production of pyruvate. Pyruvate may be converted to acetyl-coenzyme A, ethanol, lactate, or other small molecules.
Identifier: GO:0006096
Parent terms: is a pyruvate metabolic process; is a generation of precursor metabolites and energy; is a carbohydrate catabolic process; is a pyridine nucleotide catabolic process; is a ADP catabolic process; is a ATP metabolic process; is a nicotinamide nucleotide metabolic process; part of aerobic respiration
Child terms with annotated genes: glycolytic process through fructose-6-phosphate (2)
